Gene set: tremors
Species: Mus musculus (genes given as human orthologs)
Database: Harmonizome dataset MPO Gene-Phenotype Associations
Description: repetitive, cyclical movements of the body or a body part; usually involuntary, but can also manifest in response to an attempt at movement (Mammalian Phenotype Ontology, MP_0000745)
Link: http://www.informatics.jax.org/searches/Phat.cgi?id=MP:0000745
Set type: phenotype
Association: gene-phenotype associations from phenotyping studies of knockout mice
Measurement: association by various assays depending on phenotype

Genes (210):
AARS1, ABCA2, ABCA5, ABCB1, ABCD2, ACHE, ACP2, ADAM23, AFG3L2, AGRN, AGTPBP1, AIFM1, ANK1, ANK3, AP3D1, ARAF, ARSA, ASPA, ASS1, ATF2, ATP1B2, ATP2B2, ATP7A, ATP7B, ATP8A2,
ATRN, ATXN7, BAG3, BMP7, BTD, CACNA1A, CACNA1G, CACNA2D2, CAMK4, CANX, CARS2, CCR10, CDH23, CERS1, CHP1, CHRNA7, CISD2, CIT, CLCN3, CLCN7, CLDN11, CLK1, CLN3, CLSTN3, CNTNAP1,
COL13A1, COLQ, COMMD3-BMI1, CPE, CTNNB1, CTSA, CTSF, CYS1, DAB1, DBNL, DDC, DECR1, DEGS1, DMD, DNM1, DST, EEF1A2, EGR2, EGR3, ELMOD1, ENTPD1, ERCC2, ESPN, FIG4, GABRA1,
GABRB3, GABRG2, GAL3ST1, GALC, GLB1, GLRA1, GLRB, GNAO1, GNAS, GRID2, GRK5, GRM1, HCN2, HERC2, HEXB, HIP1, HPRT1, HSD17B4, HTRA2, HTT, IKBKG, IREB2, ITGA2, JAM3, KANTR,
KCNA1, KCNA2, KCNAB2, KCNJ10, KCNJ16, KCNJ6, KCNMA1, KCNN2, KCNQ1, KCNV1, KIF14, KLHDC2, LAMA4, LIF, LIPI, LPIN1, LYST, MAF, MAG, MAP1B, MAPT, MBP, MECP2, MGAT2, MPZ,
MTMR2, MYSM1, NDRG1, NDUFS4, NEU1, NFIA, NGF, NOVA1, NPC1, NPC2, NPHP3, NPTN, OCA2, OPA1, OPA3, OTC, PDGFRA, PI4K2A, PITPNA, PLA2G6, PLP1, PMP22, POMK, POU3F1, PRIMPOL,
PRKAB1, PRNP, PSAP, PTPN9, PTS, PURA, QKI, RAF1, RELN, RORA, SCN1A, SCN1B, SCN8A, SCYL1, SELE, SELENOP, SELP, SETMAR, SGF29, SLC17A5, SLC25A12, SLC6A1, SLC6A5, SLC7A10, SLC7A7,
SMPD1, SNAP25, SOD2, SPR, SPTBN2, SPTBN4, SUMF1, SYNGAP1, TENM4, TFAP2B, THRB, TK2, TMEM255B, TOR1A, TPP1, TRAK1, TRIB2, TRIM2, TRPM7, TTPA, TWSG1, UCHL1, UGT8, UNC5C, USP14,
USP18, VAC14, VAPB, VAX2, VPS54, WASF1, ZMPSTE24, ZNF106, ZNF24, ZNF423
